# primary coenzyme Q10 deficiency 7

Organism: Saccharomyces cerevisiae S288C
Source: Alliance of Genome Resources disease annotations
Evidence codes: IEA electronic annotation

A primary coenzyme Q10 deficiency that has material basis in an autosomal recessive mutation of the COQ4 gene on chromosome 9q34.11.

Associated genes (1):
- COQ4 (ubiquinone biosynthesis protein COQ4): implicated via orthology, IEA based on COQ4 (Hsa)

Identifier: DOID:0070244
Synonyms: COQ10D7; COQ4-related neonatal encephalomyopathy; neonatal encephalomyopathy-cardiomyopathy-respiratory distress syndrome
Parent terms: is a coenzyme Q10 deficiency disease
